# ZNF324B (zinc finger protein 324B)

Organism: Homo sapiens
Source: ChEA3 tissue library, pancreas
Content: genes co-expressed with the factor in samples of this tissue

Co-expressed genes (300):
ZNF133, AARS2, ZNF526, KLHL22, DHX34, TRIM11, JRK, TUT1, ZNF500, URGCP, ZNF517, USP21, CH507-9B2.5, L3MBTL2, MSTO1, MPP3, CTB-75G16.1, HMGXB3, XXBAC-B562F10.11, NAT9, ENTPD6, TAOK2, FASTKD4, CACTIN, ZNF707,
AC009237.8, ATAD3B, BRF1, SIM2, SPDYE3, SKIC2, LRRC14, FAAP100, NEURL4, XRCC3, IGHMBP2, THOP1, FBF1, XYLT2, OR1L6, CDAN1, DTX2P1, ZNF841, XAB2, MIGA2, EVI5L, EEF2K, HGS, KAT2A, CCHCR1,
PMS2P3, LETM1, DPP9, CIAO3, CSPG4P11, TRIM65, ZNF335, ZNF646, GRWD1, NECAB3, TRAF2, RANGAP1, TSNARE1, RDH13, NUTM2G, CPSF1, SH3GL1P2, E4F1, INO80E, SLC26A6, CEP164, TUBA3D, GTPBP3, SDHAP1, SPOUT1,
GGA3, ZBTB48, ANAPC2, ING5, CNTROB, TAF6L, BRAT1, TRMT1, AC145212.2, DPH7, TONSL, PYCR3, ZBTB12BP, COQ8B, TRIP10, BOP1, ALDH16A1, KMT2B, TRMT2A, AMBRA1, STK11, MRI1, ZNF783, DUS3L, POLRMT,
PPP5C, PMS2CL, DUS1L, RAB40C, SETDB1, NDOR1, SPRN, STK25, FHOD1, SYMPK, CEP131, STAG3L5P, PEX6, SAMD10, NCAPH2, SIRT7, NUP62, DCAF15, SMPD4, GS1-124K5.10, TBCD, ATRIP, AKT1, ZNF205, ANKMY1,
NPLOC4, POLM, EDC4, TBL3, NLRX1, SLC27A1, AC093838.4, ARHGEF4, RNF31, APBA3, RP11-22B23.1, PLEKHH3, ZNF784, ZNF282, NAIF1, AP5Z1, UNKL, PRMT7, PPP6R2, ENGASE, ABHD17AP1, CROCCP2, ZNF142, CAPN10, MEF2B,
POLR2J2, RP11-100G15.12, TEPSIN, FBXL18, POLL, MUS81, POLD1, WDR55, RPL31P58, STK11IP, PPP1R12C, LZTR1, CAPN15, CXXC1, RPS6KA4, TMEM120B, VPS16, SIN3B, ARRDC1, CCDC157, MROH1, WDR90, EHMT2, RHOT2, PRMT1P1,
PKD1P6, FBXO46, FCSK, LONP1, KIFC2, CICP14, RP11-63K6.1, GIPC1, EPHA10, MAST2, CUL9, PRR12, DVL1, DHX38, MYO19, TOP3B, FLYWCH1, NELFB, CLN6, C1orf159, DAGLB, MBD3, IL17RC, CCDC142, TOMM40,
FBXL6, DGKZ, SLC23A3, CLBA1, TRABD, ABCC10, NAA80, GLI4, SLC25A10, PNKP, GAPDHS, KATNIP, MST1R, DIS3L2, DBF4B, TYK2, MAN1B1, TAB1, PRICKLE3, RECQL5, GPS1, NFATC2IP, PLD2, MZF1, FASTK,
DHX37, UBALD1, SLFNL1, ARFGAP2, ABCB9, SELENOO, MTA1, ATP13A1, IRF3, SLC4A11, HSF1, LRWD1, LPAR2, TIMM44, WDR24, PHRF1, RTEL1, WASH2P, STAG3L1, DRG2, EML3, AC004951.5, RP11-252A24.2, TMEM259, CARS2,
ARFGAP1, C19orf47, FZR1, INTS11, TAFAZZIN, ZDHHC8, ABHD17A, NDUFV1, DDX11, NCLN, WDR62, GGA1, ANKS3, RBM10, ANGPTL8, NOD1, TUBGCP6, CENPT, RCCD1, UCKL1, GYS1, SDHAP2, TSC2, BTBD2, WDR81,
INSL3, SLC12A9, GUSBP9, GTF2IRD1, MAU2, ARHGEF11, ZNF653, ZNF544, COG4, SPATA20, TRPM4, SLC26A1, HDAC10, SCRIB, GATD1, TFR2, ARHGEF1, D2HGDH, MTG2, TEKTIP1, AGAP5, AC108059.4, ESRRA, ZNF276, DGKQ
